GO term: NAD+ diphosphatase activity
Species: Saccharomyces cerevisiae S288C
Database: Gene Ontology annotations
Description: Catalysis of the reaction: NAD+ + H2O = AMP + NMN.
Identifier: GO:0000210
Synonyms: NAD(+) pyrophosphatase activity; NAD+ phosphohydrolase activity; NAD+ pyrophosphatase activity
Parent terms: is a dinucleotide phosphatase activity
Aspect: molecular function
Evidence codes: IEA electronic annotation

Genes annotated directly (1):
- NPY1 (NAD(+) diphosphatase): enables, IEA
